Decreased Circulating Leptin Level MP:0005668
Mus musculus, Enrichr library MGI Mammalian Phenotype Level 4 2024

Set type: genes associated with a phenotype
Resource: http://www.informatics.jax.org/

Genes (103):
- Acacb (acetyl-Coenzyme A carboxylase beta)
- Acss1 (acyl-CoA synthetase short-chain family member 1)
- Actb (actin, beta)
- Adcy3 (adenylate cyclase 3)
- Adig (adipogenin)
- Agpat1 (1-acylglycerol-3-phosphate O-acyltransferase 1)
- Agpat2 (1-acylglycerol-3-phosphate O-acyltransferase 2)
- Agrp (agouti related neuropeptide)
- Akt1 (Akt serine/threonine kinase 1)
- Akt2 (Akt serine/threonine kinase 2)
- Ankrd11 (ankyrin repeat domain 11)
- Hap1 (huntingtin-associated protein 1)
- Apmap (adipocyte plasma membrane associated protein)
- Apoe (apolipoprotein E)
- Arrdc3 (arrestin domain containing 3)
- Dok1 (docking protein 1)
- Atm (ataxia telangiectasia mutated)
- Bcat2 (branched chain aminotransferase 2, mitochondrial)
- Bscl2 (BSCL2 lipid droplet biogenesis associated, seipin)
- C3 (complement component 3)
- Cacna1b (calcium channel, voltage-dependent, N type, alpha 1B subunit)
- Camkk2 (calcium/calmodulin-dependent protein kinase kinase 2, beta)
- Cav1 (caveolin 1, caveolae protein)
- Cavin1 (caveolae associated 1)
- Cbl (Cbl proto-oncogene)
- Ccdc3 (coiled-coil domain containing 3)
- Ccdc92 (coiled-coil domain containing 92)
- Cebpa (CCAAT/enhancer binding protein alpha)
- Cebpb (CCAAT/enhancer binding protein beta)
- Cers6 (ceramide synthase 6)
- Chrm3 (cholinergic receptor, muscarinic 3, cardiac)
- Cideb (cell death-inducing DNA fragmentation factor, alpha subunit-like effector B)
- Cidec (cell death-inducing DFFA-like effector c)
- Clic5 (chloride intracellular channel 5)
- Cnr1 (cannabinoid receptor 1)
- Crbn (cereblon)
- Creb3 (cAMP responsive element binding protein 3)
- Crh (corticotropin releasing hormone)
- Dgat1 (diacylglycerol O-acyltransferase 1)
- Dmbx1 (diencephalon/mesencephalon homeobox 1)
- Dsg3 (desmoglein 3)
- Eif4ebp1 (eukaryotic translation initiation factor 4E binding protein 1)
- Elovl6 (ELOVL fatty acid elongase 6)
- Fabp5 (fatty acid binding protein 5, epidermal)
- Fbn1 (fibrillin 1)
- Ffar3 (free fatty acid receptor 3)
- Foxa3 (forkhead box A3)
- Fto (FTO alpha-ketoglutarate dependent dioxygenase)
- Gatm (glycine amidinotransferase (L-arginine:glycine amidinotransferase))
- Gcgr (glucagon receptor)
- Gnas (GNAS complex locus)
- Gng3 (guanine nucleotide binding protein (G protein), gamma 3)
- Htr2c (5-hydroxytryptamine (serotonin) receptor 2C)
- Ikbke (inhibitor of kappaB kinase epsilon)
- Inpp5k (inositol polyphosphate 5-phosphatase K)
- Inppl1 (inositol polyphosphate phosphatase-like 1)
- INS
- Khdrbs1 (KH domain containing, RNA binding, signal transduction associated 1)
- Lep (leptin)
- Lepr (leptin receptor)
- Lipe (lipase E, hormone sensitive type)
- Lmna (lamin A)
- Lpin1 (lipin 1)
- Mapk8 (mitogen-activated protein kinase 8)
- Mapk8ip1 (mitogen-activated protein kinase 8 interacting protein 1)
- Mark2 (MAP/microtubule affinity regulating kinase 2)
- Mchr1 (melanin-concentrating hormone receptor 1)
- Mir22 (microRNA 22)
- Mstn (myostatin)
- Ncor2 (nuclear receptor co-repressor 2)
- Nos2 (nitric oxide synthase 2, inducible)
- Or4m1 (olfactory receptor family 4 subfamily M member 1)
- Pde10a (phosphodiesterase 10A)
- Pla2g1b (phospholipase A2, group IB, pancreas)
- Plin1 (perilipin 1)
- Plin2 (perilipin 2)
- Pmch (pro-melanin-concentrating hormone)
- Pnpla7 (patatin-like phospholipase domain containing 7)
- Pnrc2 (proline-rich nuclear receptor coactivator 2)
- Pparg (peroxisome proliferator activated receptor gamma)
- Prkaa2 (protein kinase, AMP-activated, alpha 2 catalytic subunit)
- Prkab1 (protein kinase, AMP-activated, beta 1 non-catalytic subunit)
- Prkar2b (protein kinase, cAMP dependent regulatory, type II beta)
- Prlr (prolactin receptor)
- Ptpn1 (protein tyrosine phosphatase, non-receptor type 1)
- Ptpn11 (protein tyrosine phosphatase, non-receptor type 11)
- Rapgef3 (Rap guanine nucleotide exchange factor (GEF) 3)
- Retnlb (resistin like beta)
- Rln3 (relaxin 3)
- Rps6ka3 (ribosomal protein S6 kinase A3)
- Scn4a (sodium channel, voltage-gated, type IV, alpha)
- Sertad2 (SERTA domain containing 2)
- Sik3 (SIK family kinase 3)
- Slc27a5 (solute carrier family 27 (fatty acid transporter), member 5)
- Slurp1 (secreted Ly6/Plaur domain containing 1)
- Socs3 (suppressor of cytokine signaling 3)
- Tgfb1 (transforming growth factor, beta 1)
- THUMPD3-AS1
- Tlr2 (toll-like receptor 2)
- Tnf (tumor necrosis factor)
- Tnks (tankyrase, TRF1-interacting ankyrin-related ADP-ribose polymerase)
- Wfs1 (wolframin ER transmembrane glycoprotein)
- Zbtb20 (zinc finger and BTB domain containing 20)
